# inner ear development

Organism: Mus musculus
Source: miEAA, miRPathDB GO Biological process mature

microRNAs (6):
mmu-miR-148a-3p mmu-miR-148b-3p mmu-miR-152-3p mmu-miR-1960 mmu-miR-378a-3p mmu-miR-509-5p
